# SRPK1 (SRSF protein kinase 1)

Organism: Homo sapiens
Source: KEA3, mentha library
Content: binding partners from mentha

Interacting proteins (250):
ABCF1, ACIN1, ADI1, ADPRH, AHCYL1, AHSA1, ALKBH3, ALYREF, AMMECR1L, APEX1, APMAP, APP, ARGLU1, ARHGAP12, ARHGAP26, ARL6IP4, ASAH1, ASXL1, AURKA, AURKC, BARD1, BCLAF1, C1orf35, CAB39L, CACNB1,
CAMK2D, CAND1, CBX5, CDC42EP3, CDC42EP4, CDK7, CDKL3, CEP135, CEP19, CHEK2, CHERP, CHTOP, CHUK, CIAO1, CIMAP1D, CLIC5, CLK1, CLK4, COPS5, CRHR1, CSAG1, CUL3, DAW1, DDX21, DDX47,
DDX5, DGCR8, DHX8, DNAJC8, DROSHA, DUS1L, DUSP6, ECM1, EIF3M, EIF4A3, ELAVL1, EMILIN1, EPB41L4A, EPHA3, ERBB2, ESR1, ESRRG, EWSR1, FAM124A, FAM76B, FBXO15, FGF1, FGF12, FGF8, FHL1,
FKBP3, FLOT1, FLT1, FOS, FUS, GABARAP, GABARAPL1, GNPTG, GRK5, HBS1L, HDGF, HECW2, HIRIP3, HMGN3, HNRNPA1, HNRNPC, HNRNPM, HSP90AA1, HSP90AB1, IFI16, IFIT5, IKBKG, ILF3, JUN, KCNAB1,
KCNN2, KPNA2, KPTN, KRR1, LAMC1, LARP1, LBR, LCE3D, LIMK1, LINC00312, LRRK2, LUC7L, LUC7L2, LUC7L3, LYAR, MACROH2A1, MAGEB1, MAGOH, MAOB, MAP1LC3A, MAPK12, MAPK14, MAPKAPK5, MBNL3, METTL14,
MKNK2, MRPL43, MRPS11, NAT10, NCK2, NELFE, NKAP, NOP16, NOVA1, NSG1, NSMCE4A, NSRP1, NTRK1, NUCLEOLIN, NUDT21, NXT2, OCEL1, OR6B3, P2RX6, PABPC1, PAK4, PAXIP1, PCBP1, PDGFRA, PDPK1,
PELI1, PELI2, PEX19, PFN1, PHF7, PNN, POLR2E, PPIA, PPIG, PPIL1, PRM1, PRPF38A, PRPF8, PSMA7, PTK2, PYM1, RBM23, RBM39, RBM8A, RBMS2, RIMS4, RNPS1, RPL37, RPS14, RPS6KB2,
RSRC1, RSRC2, RSRP1, SAFB, SAFB2, SANBR, SART1, SEC23B, SERF1B, SERPINB10, SETD3, SF1, SF3A3, SFMBT1, SIRT7, SLAIN2, SLC4A1AP, SNRNP70, SON, SPAG11B, SPANXN4, SPATS2, SREK1, SRPK2, SRPK3,
SRRM2, SRSF1, SRSF10, SRSF12, SRSF2, SRSF3, SRSF6, SRSF7, SRSF8, SSRP1, STAU1, STK26, SUDS3, TAAR8, TAF1B, TARDBP, TCEAL2, TFEB, THRAP3, TJP2, TNFRSF10C, TOP2A, TP53, TRA2B, TRIM65,
TULP2, U2AF1, U2AF2, UBD, UBE2E2, USP39, VANGL1, VDR, WDR1, WDR55, WWOX, YBX3, YPEL2, YPEL3, YTHDC1, YWHAB, YWHAG, ZBTB38, ZKSCAN8, ZMYND11, ZNF321P, ZNF444, ZNF514, ZRANB2, ZRSR2
